gtpase regulator activity
Homo sapiens, Harmonizome dataset GO Molecular Function Annotations 2015

Modulates the rate of GTP hydrolysis by a GTPase. (Gene Ontology, GO_0030695)

Link: http://amigo.geneontology.org/amigo/term/GO:0030695
Set type: molecular function

Genes (264):
ARFGAP3 GDI1 USP6NL TBC1D3H RABGAP1 CHM GPSM2 RAB3GAP1 TBC1D5 ARRB1 RASGRP3 RTKN TSC1 TBC1D22B SRGAP1 AGAP4 TBC1D25 WAS TBC1D10C ARHGAP1 CHN2 ARHGAP23 ALDH1A1 RGS22 ARHGEF6
SOS1 ARHGAP25 ARHGAP9 TBC1D10A RASAL2 LOC101060321 RIMS1 NPRL2 SMAP1 TBC1D20 SH3BP1 ARHGAP21 AGAP3 HACD3 ARHGAP42 ACAP2 RASA4 RIC8B AGAP1 BCR RALGAPA1 AXIN2 STARD8 ABR RASA2
GARNL3 RGS1 TBC1D12 RASA4B RAP1GDS1 RALGAPB ARAP3 IQGAP1 CHN1 GIT2 NPRL3 TBC1D13 RABGAP1L ACAP3 ACAP1 ARHGEF19 TSC2 AXIN1 HTR2B OPHN1 SYDE1 RGS4 RANBP1 RHOH STARD13
TBC1D26 GMIP LOC102723859 RALGDS GPSM1 ARHGAP27 THY1 ASAP2 RALBP1 GNAQ ARHGAP32 RABEP1 TBC1D10B TBC1D2B CDC42EP2 RGS16 SRGAP2 SH3BGRL3 SGSM2 ARHGAP5 ARHGEF15 RANGAP1 RALGAPA2 RACGAP1 RGS19
ARHGAP18 SRGAP3 IPO7 RGS14 ECT2 TBCD ARHGAP36 DOCK1 AGAP2 RUNDC3A ARHGAP20 ELMOD2 GAPVD1 RGS7 DLC1 TBC1D4 ARHGAP30 ARHGAP26 ARHGAP15 TBC1D9B ARHGEF12 SYDE2 GPS1 ADAP1 EVI5L
RAP1GAP2 CDC42SE1 MYO9A GPSM3 TBC1D19 RP2 ELMOD3 ARHGDIB RASA3 ARHGAP17 ARHGAP10 RGS20 ARHGEF11 SIPA1 GRTP1 ARHGAP11B RIC8A ADAP2 KRIT1 EVI5 ELMOD1 TBC1D22A TBC1D9 PLEKHG6 SYNGAP1
TIAM2 SLIT2 TBC1D17 TBC1D1 SH3BP4 DEPDC1 TBC1D2 RASAL3 ASAP3 LRRK2 DOCK4 ALS2CL GIT1 IQGAP2 RASA1 NCKAP1L IPO5 ARHGDIA RASAL1 ARFGEF1 ARHGDIG OCRL TBC1D24 ARHGAP44 SIPA1L2
ARHGAP8 RGS13 RIN1 ARHGAP12 AGAP11 SIPA1L3 PREX2 NF1 WASL ARHGAP6 CHML RGS10 ARHGAP19 ERRFI1 PGAM5 RGS21 GDI2 AGAP7P RGS5 TNK2 TBC1D16 ARL2 DGKI RAP1GAP TBC1D8
ARHGEF1 SGSM3 PREX1 ARHGAP24 ARHGAP29 JUN FAM13A RGS12 VAV3 ARFGAP1 RGS3 ARAP1 TBC1D8B PCP2 RIN3 ANKRD27 GPS2 ASAP1 PLCB1 TBC1D14 RGS9 RINL SMAP2 RGS18 RGS17
ARHGAP4 RGS6 RABEP2 RAB3GAP2 RIN2 ARHGAP11A ARHGAP31 ARHGAP33 TBC1D30 PDE6D VPS9D1 ARFGAP2 DEPDC5 TBC1D15 ARL2BP TBC1D21 WNT11 CPEB2 AGAP9 LOC101060376 ARHGAP22 LLGL1 TBC1D7 ARHGAP45 BNIP2
DAB2IP ARAP2 ARHGAP35 RGS8 FAM13B AGAP5 RGS2 SIPA1L1 RGS11 MYO9B ITGB1BP1 DEPDC1B RAPGEF2 AGAP6
